Organism: Homo sapiens
Source: DisGeNET, all sources
Class: Finding

Score 0.1 to 0.3 (10):
ADD1, AGT, AGTR1, COL4A5, CYP3A5, ECE1, GNB3, NOS2, NOS3, PTGIS

Disease: Elevated mean arterial pressure
UMLS: C1840376
